Relations of Homo sapiens TFAP2C in MSigDB transcription factor motif sets, through Pathway Commons

TFAP2C controls expression of ADGRL3; ANGPTL2; ANKRD2; APLP1; APLP2; ARHGAP36; ARID1A; ARPC4; ARTN; ASS1; ATF5; ATP5PD; ATP6V1D; ATXN7L2; BAG6; BARX1; BBS10; BCL3; C2CD2L; C6orf89; CABP7; CALM1; CBX6; CCDC24; CD83.
TFAP2C controls expression of CDC14A; CDC73; CDK9; CDON; CEND1; CENPB; CERCAM; CHRDL1; CIB1; CIC; CLDN7; CMTR1; CNKSR1; CNP; CPEB4; CREB3L1; CRYAB; CSRP3; CTCF; CTDNEP1; CTSA; CXXC5; DAB1; DENND2D; DGCR2.
TFAP2C controls expression of DGKG; DLL4; DPF3; DRD2; DSCAM; DSCAML1; DTX3; E2F3; EDA; EFNB3; EGLN2; EIF2S1; EIF3A; ELP5; ENOPH1; ERF; ETV4; FAM76A; FBRS; FBXO34; FCRLA; FER1L6-AS1; FGF11; FKBP14; FKRP.
TFAP2C controls expression of FLT3LG; FRMPD1; GAS7; GGNBP2; GMIP; GNL1; GPBP1; GPRC5C; GRHL2; GRIK3; HIC1; HIF1A; HNRNPDL; HNRNPL; HOXA1; HOXA3; HOXC10; HPN; HR; HSPB2; HTR7; IGF2BP1; IGFBP7; IL11; IL4I1.
TFAP2C controls expression of IRAG1; JARID2; JOSD2; JUND; JUP; KAT5; KCNH8; KCNJ12; KCNK12; KCNQ4; KDM2A; KDM3B; KITLG; KLF10; KLF12; KLF13; KRT4; L1CAM; LCOR; LDB1; LHX2; LHX6; LIG3; LIN28A; LMO4.
TFAP2C controls expression of LRP8; LRRC36; MAFB; MAN1C1; MAP1B; MAP2K2; MAP3K11; MAP3K6; MARCKSL1; MECOM; MED13; MFNG; MKNK2; MLX; MSTN; MXD4; MYCL; MYH7; NACC1; NEO1; NFAT5; NFATC3; NFIB; NIBAN1; NKX2-1.
TFAP2C controls expression of NOTCH3; NR2C2; NR3C1; NUFIP2; NUP62; NXPH4; NYAP1; OBSCN; OTUD7B; P4HA1; PABPC1; PABPC4; PAK3; PCIF1; PDGFB; PDLIM2; PHC2; PIP4K2B; PITX2 [PMID 15475956, 22735262]; PKN1; PLEKHA8; PLP2; PLXNC1; POU3F1; POU3F2.
TFAP2C controls expression of PPM1E; PRDM16; PRR3; PTGES3; PTK7; PTMA; PTPRG; RARG; RASIP1; RCOR2; RELB; RFX6; RIPOR1; RNF220; ROCK1; RPIA; RXRB; SCML2; SCN5A; SEMA6C; SIPA1; SIX1; SIX4; SLC12A4; SLC25A28.
TFAP2C controls expression of SLC30A3; SLC39A7; SLC6A11; SLITRK5; SMAD7; SMG1; SOS1; SOX10; SOX5; SOX9; SP4; SPAG9; SPATA6; SRRM3; STAT3; SVBP; TEAD2; THAP11; TIGD6; TLK2; TMEM131L; TMEM256; TRERF1; TRIM28; TRMT1.
TFAP2C controls expression of TRPC1; TSPAN17; TSPAN33; TSSK1B; TSSK3; UBA3; UBE2H; UBE2M; UBTF; USP49; UST; WDR53; WNK2; WNT10A; YTHDF2; ZBTB7A; ZFAND3; ZNF281; ZNF335; ZNF362; ZNF385A; ZNF593; ZNF687; ZNF703; ZNRF2.
TFAP2C has its expression controlled by EGR1; EGR2; EGR3; ELF1; ELK1; ESR1; GTF3A; HMGA1; MAX; MAZ; MYB; MYC; MYOD1; OR5I1; POU3F2; REPIN1; SP1; SPI1; TCF3; VDR.